anterior cone cell
Drosophila melanogaster, FlyBase phenotype annotations (phenotypic class, or the anatomical structure affected)

Anterior cone cell. It is a mirror-image of the anterior cone-cell, but does not abutt it.

Identifier: FBbt:00004195
Parent terms: is a cone cell

Genes whose perturbation gives this phenotype (1):
- B-H1 (BarH1): B-H1<sev.PH> PMID:9705222
